Relations of Homo sapiens LILRA4 in curated interaction databases, through Pathway Commons

LILRA4 interacts with BST2 (IntAct) [PMID 19564354].